# protease inhibitor complex (GO:0097179)

Organism: Homo sapiens
Source: miEAA, GO Annotations indirect mature

microRNAs (9):
- hsa-miR-1236-3p
- hsa-miR-202-5p
- hsa-miR-337-3p
- hsa-miR-34a-5p
- hsa-miR-412-3p
- hsa-miR-4712-3p
- hsa-miR-6515-3p
- hsa-miR-6754-3p
- hsa-miR-6837-3p
